microRNA set: WP412 Oxidative Stress
Species: Mus musculus
Database: miEAA, miRWalk Pathways mature

microRNAs (23):
mmu-miR-223-3p mmu-miR-93-5p mmu-miR-140-5p mmu-miR-141-3p mmu-miR-149-5p mmu-miR-20a-5p mmu-miR-541-5p mmu-miR-30e-5p mmu-miR-200c-3p mmu-miR-124-3p mmu-miR-136-5p mmu-miR-34a-5p mmu-miR-17-5p mmu-miR-7b-5p mmu-miR-301b-3p mmu-let-7b-5p mmu-miR-324-3p mmu-miR-106b-5p mmu-miR-19b-3p mmu-miR-24-3p mmu-miR-155-5p mmu-miR-26a-5p mmu-miR-200b-3p
